Organism: Mus musculus
Source: miEAA, NPInter mature

microRNAs (4):
mmu-miR-15a-3p, mmu-miR-1907, mmu-miR-1967, mmu-miR-742-3p

microRNA set: Rnf4
